# Motor Cortex-cluster-THEMIS+ SLC22A18+ Layer 5 Glutamatergic Neuron

Organism: Homo sapiens
Source: Enrichr library Azimuth 2023
Set type: marker genes of a cell type
Resource: https://azimuth.hubmapconsortium.org/

Genes (9):
CCBE1, COL21A1, EPHA6, GRIN3A, HS3ST2, LDLRAD4, MKX, SLC67A1, THEMIS
